Gene list: PDX1
Species: Homo sapiens
Database: Harmonizome dataset Pathway Commons Protein-Protein Interactions
Description: pancreatic and duodenal homeobox 1. The protein encoded by this gene is a transcriptional activator of several genes, including insulin, somatostatin, glucokinase, islet amyloid polypeptide, and glucose transporter type 2. The encoded nuclear protein is involved in the early development of the pancreas and plays a major role in glucose-dependent regulation of insulin gene expression. Defects in this gene are a cause of pancreatic agenesis, which can lead to early-onset insulin-dependent diabetes mellitus (NIDDM), as well as maturity onset diabetes of the young type 4 (MODY4). [provided by RefSeq, Jul 2008] (NCBI Entrez Gene Database, 3651)
Link: http://www.ncbi.nlm.nih.gov/gene/3651
Set type: interacting protein
Association: protein-protein associations from low-throughput or high-throughput protein-protein interaction data
Measurement: association by data aggregation

Genes (65):
MAFA, MAP3K1, PLCG1, MAPK1, PDLIM5, STAT3, PBX1, UBASH3A, SPOP, NPM1, LMNB1, EPHA1, UBC, ARHGAP9, PLCB2, GAK, KRT18, MTIF2, PIK3R2, MAPK14, ITK, XRCC5, MYLK, SOCS1, DGKZ,
MAP2K4, TCF3, IAPP, MARK1, JAK3, IRS4, PRKDC, SH3GL3, HMGA1, EPHB3, IRF7, RAB35, XRCC6, MAPK9, FN3K, CENPF, RAD17, CREB1, JAK2, PCIF1, PPP2R5E, NEUROD1, INSL6, PTPRK, CDK13,
MEP1B, SLC2A2, ALK, PKNOX1, SOCS5, MAP3K5, EIF4B, ATF3, SMC6, ITPR3, MEIS2, PASK, KRT74, MAPK8IP3, MAP2K7
